# 3-oxoacyl-[acyl-carrier-protein] reductase (NADPH) activity

Organism: Sus scrofa
Source: Gene Ontology annotations
Aspect: molecular function
Evidence codes: IEA electronic annotation; NAS non-traceable author statement

Catalysis of the reaction: (3R)-3-hydroxyacyl-[acyl-carrier protein] + NADP+ = 3-oxoacyl-[acyl-carrier protein] + NADPH + H+.

Genes annotated directly (2):
- CBR4 (carbonyl reductase 4): enables, IEA
- FASN (fatty acid synthase): enables, IEA

Complexes and other annotated entities (1):
- Fatty acid synthase complex: enables, NAS PMID:39979457

Identifier: GO:0004316
Synonyms: 3-oxoacyl-[acyl-carrier protein] reductase activity; 3-oxoacyl-ACP reductase activity
Parent terms: is a oxidoreductase activity, acting on the CH-OH group of donors, NAD or NADP as acceptor
